GO term: actin cortical patch assembly
Species: Candida parapsilosis CDC317
Database: Gene Ontology annotations
Description: Assembly of an actin cortical patch, a discrete actin-containing structure found at the plasma membrane of fungal cells.
Identifier: GO:0000147
Parent terms: is a cellular component assembly; is a cortical actin cytoskeleton organization; is a actin cortical patch organization
Aspect: biological process
Evidence codes: IEA electronic annotation

Genes annotated directly (2):
- MYO5 (myosin 5): acts upstream of or within, IEA
- WAL1 (actin-binding protein): acts upstream of or within, IEA
